Pbx2 (pre B cell leukemia homeobox 2)
Mus musculus, RegNetwork

Targets (8):
- Hoxd10 (homeobox D10)
- Hoxa10 (homeobox A10)
- Hoxc12 (homeobox C12)
- Meis1 (Meis homeobox 1)
- Tlx3 (T cell leukemia, homeobox 3)
- Pknox2 (Pbx/knotted 1 homeobox 2)
- Pknox1 (Pbx/knotted 1 homeobox)
- Meis2 (Meis homeobox 2)
